Transcription factor: BBX (BBX high mobility group box domain containing)
Species: Homo sapiens
Database: ChEA3 tissue library, pancreas
Content: genes co-expressed with the factor in samples of this tissue

Co-expressed genes (300):
ATRX, TRIP11, RSF1, SCAPER, PURA, CDC42BPA, MPHOSPH8, GOLGA4, EEA1, ICA1, AKAP9, NFIA, ARID4B, BRD10, GOLGB1, BDP1, CCDC186, RINL, GCC2, ARID4A, ZC3H13, ANKRD12, SECISBP2, NSRP1, BOD1L1,
ERCC5, NRDE2, CAPS, CCDC191, SCAF11, SP100, BAZ2B, TCF4, PLCB4, CD4, TRIM22, BPTF, USP8, TMT1A, ZNF827, AK9, PARP8, ITSN2, SIDT1, PLEKHA5, RASSF6, HMBOX1, UTP14C, ZNF33A, ROCK1,
AKAP13, N4BP2L2, GNAQ, TAOK3, CHMP3, SYK, KAT6B, DIAPH2, CHD6, NIPBL, CREBRF, ZNF37A, CENPC, ACACB, OXR1, RNASEL, TSHZ2, SYNJ2BP, ANKRD36, ZKSCAN1, LAIR1, SMIM14, FER, SLTM, TRIM4,
CEP290, SPG11, PATJ, NIPAL3, HOOK3, TAX1BP1, LGALS9, ZNF224, PPP1R9A, PHIP, ZBTB7A, CCDC102B, APOL6, DYNC2I1, CWF19L2, PHF20L1, RBM41, VPS13B, GABPB2, ZSCAN30, LDLRAD4, ROCK2, NEK1, ZNF280D, IGSF6,
MYCBP2, FCRL5, SYNE2, PNISR, LPAR6, RNF183, RUNDC1, DENND2D, RSPH3, C1QB, PRMT2, CEP104, ZMAT1, IFT172, NSD3, NCOR1, CEP350, NFAM1, NBPF19, OFD1, CIRSR, NUDT3, NUB1, SLFN12L, CBLB,
CCDC66, ZNF609, DSTYK, CD163, ZNF814, LSAMP, TMF1, FRG1HP, CTSS, DAAM1, XIAP, AC009977.1, SPN, KDM5A, RAB4B, ANKRD26, SENP7, ZFP14, TRIM38, CTDSPL, SGK3, MCTP2, C5AR1, SLAMF8, YPEL3,
ERICH1, HLA-DPA1, ZC3H6, MAB21L3, MR1, LRRC37A2, SON, NBPF20, TNRC6C, ARPIN, GBP4, CBFA2T2, REPS2, FBXO15, TTC3, SLC40A1, ZNF791, CCDC159, ADAMTSL3, MINDY1, ZNF671, CCDC144BP, FGD4, NBPF14, RSBN1L,
ADAP2, AC092933.4, TBCK, SDCCAG8, GTF2IRD2B, TMEM229B, CALCOCO2, NEMF, APOBR, SNX29, CCDC90B, ZNF518A, NOSTRIN, FKBP15, TBC1D8B, GPR155, CFLAR, YIPF4, FLT3LG, SPINK9, MAGI3, ACAP1, AR, C1QC, PARP9,
PTPRE, LILRB1, ZNF766, MTSS1, AP001052.1, PHF14, EPB41L4A, EFHC1, SMARCA2, ACP5, AC093826.1, MS4A7, USP33, SIGLEC15, SELENBP1, TMC4, SOX6, SORBS2, BCAS3, IRF9, AC026348.1, CEP135, BCLAF3, MINDY2, ARHGAP24,
FAM228B, CLDN5, PLA2G4C, RP11-848G14.5, TSGA10, SPTLC3, TTC3P1, CHD3, PCF11, SRPK2, HAVCR2, SCAND2P, NAIP, SAMD12, PBLD, LARP7, INTU, SLC4A1AP, SZT2, CEP162, PDE4DIP, PLXDC1, P2RX7, PRKCD, ZFP91-CNTF,
NAPSB, MAP3K13, UPF3A, EXPH5, ARHGEF3, HLA-DMA, PGPEP1, C1QA, LRRFIP1, CIITA, TSPAN31, PGM5P2, PLXNA2, C2, CD84, MAST3, CHL1, SFT2D2, CH17-472G23.4, LAMP5, CD74, FAM114A1, TRIM56, STK3, HLA-DPB1,
KIF3A, LUC7L3, PRAM1, R3HDM2, PHACTR2, RHOJ, HLA-DRA, FGD2, ARSD, ZNF663P, CHD9, RALBP1, WHAMM, CD34, ENTPD1, AC009961.5, ZNF471, NBPF12, IFI16, ELMO1, ANKRD36B, APOL2, MYOM1, TTLL7, LEF1
